Organism: Homo sapiens
Source: miEAA, miRWalk GO mature

microRNAs (2):
- hsa-miR-26b-5p
- hsa-miR-335-5p

microRNA set: GO0003796 lysozyme activity
